# ribosomal large subunit export from nucleus (GO:0000055)

Organism: Danio rerio
Source: FishEnrichr library GO Biological Process 2018
Set type: genes annotated to a Gene Ontology biological process

Genes (11):
- bccip (BRCA2 and CDKN1A interacting protein)
- nmd3 (NMD3 ribosome export adaptor)
- npm1a (nucleophosmin 1a)
- npm1b (nucleophosmin 1b)
- nup88 (nucleoporin 88)
- pa2g4a (proliferation-associated 2G4, a)
- pa2g4b (proliferation-associated 2G4, b)
- rrs1 (ribosome biogenesis regulator 1 homolog)
- xpo1a (exportin 1 (CRM1 homolog, yeast) a)
- xpo1b (exportin 1 (CRM1 homolog, yeast) b)
- znf593 (zinc finger protein 593)
